# ZFHX2 (zinc finger homeobox 2)

Organism: Homo sapiens
Source: ChEA3 tissue library, upper GI
Content: genes co-expressed with the factor in samples of this tissue

Co-expressed genes (300):
SINHCAFP1, RP11-173M1.5, RP11-288G3.3, PTTG2, MAP6D1, TM7SF2, RP11-454H13.1, TIGD4, ZSCAN1, SLC9A6, RP11-365H23.1, MEF2B, AC097523.1, FOXJ1, AL022397.1, C22orf15, IFT70A, CAPSL, PPIAL4F, PIH1D1, RPL12P8, RSPH9, RPL12P35, DUSP8, RP11-330L19.1,
RLN2, IGFL1, RP1-13D10.3, CTD-3193K9.1, RP11-538P18.1, PHOX2A, RP11-561N12.6, UBE2NL, NWD2, RAB28P2, RAB28P3, REEP1, CFAP161, FREM3, ARL8A, CCDC188, SERPINI2, RPL23AP73, ALDOAP1, IPO8P1, BSPRY, ZCCHC12, RP11-336N8.3, SLC5A7, SLC6A5,
TEKT3, CLDN14, C7orf57, AC008264.4, RPS20P4, RP11-745A24.1, HLA-H, RPL23AP57, HNRNPA1P5, SPAG1, HSBP1, ASTN1, TCP11, IRX3, SNX24, RP13-650G11.1, FBXW9, CA8, ENDOG, RPLP2P1, KIF19, CLXN, JAKMIP1, AC127070.1, RPSAP12,
SEZ6L, AC006539.2, DRC7, RPL35P5, MFSD1P1, SLC24A5, IQCJ, B3GAT3, AK9, RPL37P3, STMN4, SPMIP6, ATE1OSP, PEMT, CPEB3, TMEM151B, WDR54, COQ4, SCFD2, RPS26P15, RAB39B, MNMIP1, PYGO2, CA11, CIMIP1,
VAT1L, PSENEN, RP4-657E11.10, RPL7AP11, C11orf87, CHMP1A, SPATA6, BNIP3P1, H2BC16P, RP13-235E23.1, WNT4, RPL34P6, MRPL34, NUDC, ZNF85, GPR37L1, CYFIP2, POLD1, KNDC1, DSCAM, COMT, EGLN1, NCKIPSD, AC241377.1, RETREG1,
AGBL4, RPL37P2, TAS2R12P, KCNIP1, ETV7, PARS2, RP11-12N13.1, OR2T33, FAM86JP, NACA3P, OR2T32P, PLAC8, FTH1P23, CAMK2N2, MAPT, RPL34P27, TUBB8P6, RP11-115M14.1, NRBF2, PCSK1N, MAP2, CLDN10, NOS1AP, USP50, GPC5,
C19orf81, TMEM132D, TSPAN7, TEKT2, CCL25, RP11-299L17.1, TSBP1, C6orf52, REEP2, RPL17P49, KCTD4, PCLO, KHDRBS3, MTND4P35, RNF112, FBXL6, CNBD2, C11orf16, CHGB, MACROD2, TMEM37, ALOX15, DRC2, LRRC10B, DLGAP2,
SYT11, CA10, RGS22, WSCD2, RP11-51L5.2, HDAC11, SELENOT, MEMO1P1, TMCC1, ABCA13, TTC6, DNAI1, DCDC2C, AC008065.1, ALG1L1P, RP11-244J10.1, CHL1, AL928654.7, CHCHD1, CLEC18A, DCLK1, SLC29A3, KIF3C, CCK, UPK2,
MTND1P9, ZNF32, CHST9, SETP21, KCNK10, PNMA8B, AC005300.5, CES4A, ATP6V0A1, RPS7P1, KLRG1, EPB41L4B, HNRNPA1P23, MT1F, NEBL, MATCAP2, ICA1L, FBLL1, BEX5, TUBA1A, RPS3AP22, PCDHA13, APC2, SUGCT, RFX3,
CRIP1, PGP, GRIA2, TMEM231, SYT5, SUMO3, BASP1, KLHL17, CAP2, MTMR6, CCDC181, FAM219A, NMU, C11orf52, PNKD, NALF1, TUBB2B, SOX2, TRAPPC4, PRORSD1P, DRC3, MAP9, ABAT, TAGLN3, LARP4P,
ZBTB10, GBX2, RP11-361M10.3, GS1-393G12.13, HNRNPA1L2, RP11-229A12.2, CCNA1, RPS3AP34, LIPC, GRAMD1C, RP11-162A23.5, SAMD15, RP11-361M4.1, TBC1D31, CNBD1, DPYSL5, OLFM1, SMPX, C11orf65, REC8, RAPGEF6, DEUP1, RP11-345K20.2, TUBB3, STMN2,
FSTL5, RP11-353H3.1, MT3, GNG8, RP11-57C13.5, RP11-83A24.1, RP11-490K7.1, CALM2, CAPN10, PLPP4, DLX6, DYNLRB2, FSD1, TSGA10, TLCD4-RWDD3, SNRPGP15, TTLL1, PET100, RP11-307E17.11, EVL, TOX2, CR848007.5, CR769776.3, SLC2A12, CTSF
